H3K9ac_Colonic Mucosa (part 2 of 2)
Homo sapiens, Harmonizome dataset Roadmap Epigenomics Histone Modification Site Profiles

Set type: histone modification site profile
Association: gene-histone modification site profile associations by modification of histone near gene in cell or tissue
Measurement: histone DNA-binding by ChIP-seq

Genes, continued:
MRPL3, MRPL30, MRPL36, MRPL39, MRPL4, MRPL45, MRPL53, MRPL9, MRPS12, MRPS14, MRPS18A, MRPS18C, MRPS2, MRPS21, MRPS22, MRPS26, MRPS27, MRPS30, MRPS35, MRRF, MRTFB, MRTO4, MSANTD2, MSANTD4, MSC,
MSH2, MSH3, MSMO1, MST1R, MSTO1, MSX2, MT1IP, MT1X, MT2A, MTA1, MTA2, MTA3, MTBP, MTERF2, MTERF3, MTF1, MTF2, MTFR1, MTG2, MTHFD1, MTHFD1L, MTHFD2L, MTHFS, MTHFSD, MTMR1,
MTMR11, MTMR14, MTMR2, MTMR9, MTNAP1, MTNR1A, MTOR, MTPN, MTRES1, MTREX, MTRF1, MTTP, MTURN, MTX3, MUC1, MVB12B, MVD, MX1, MYCBP, MYCBP2, MYEOV, MYH10, MYLK, MYLK-AS1, MYNN,
MYO1D, MYO5A, MYO5B, MYO6, MYO7A, MYO9A, MYORG, MYPOP, MYRF, MYRIP, MYSM1, MYZAP, MZT1, MZT2A, MZT2B, N4BP2L1, NAA16, NAA25, NAA38, NAA60, NAAA, NAALADL1, NAE1, NANOS1, NANP,
NAP1L2, NAP1L5, NAPA, NAPEPLD, NAT8B, NATD1, NAXE, NBAS, NBEA, NBPF3, NBR1, NBR2, NCAPD2, NCAPD3, NCAPG2, NCAPH, NCAPH2, NCBP1, NCOA2, NCOA4, NCOA6, NCOA7, NCOR1, NCSTN, NDEL1,
NDFIP1, NDRG3, NDUFA12, NDUFA13, NDUFA2, NDUFA5, NDUFA9, NDUFAB1, NDUFAF1, NDUFAF2, NDUFAF4, NDUFAF5, NDUFAF6, NDUFAF7, NDUFAF8, NDUFB11, NDUFB2, NDUFS1, NDUFS2, NDUFS3, NDUFS5, NDUFV1, NDUFV3, NECTIN3, NECTIN4,
NEDD4, NEIL3, NEK1, NEK10, NEK2, NEK4, NEK9, NEMP1, NETO2, NEU1, NEURL1, NEXN, NF1, NFASC, NFAT5, NFKBIB, NFKBID, NFKBIZ, NFRKB, NFS1, NFU1, NFXL1, NGDN, NGEF, NGRN,
NHERF4, NHLRC1, NHLRC2, NHLRC3, NICOL1, NID2, NIF3L1, NIFK, NIM1K, NINL, NIPA1, NIPA2, NIPAL3, NIPSNAP1, NIPSNAP3B, NIT2, NKAIN3, NKAPD1, NKIRAS1, NKRF, NKX3-2, NLK, NLN, NLRC3, NLRP1,
NLRP14, NLRP3, NME1, NME1-NME2, NME7, NMI, NMNAT1, NMNAT3, NMT1, NMT2, NNT, NOC2L, NOC4L, NOD2, NOL11, NOL3, NOL8, NOL9, NOM1, NOP10, NOP14, NOP2, NOPCHAP1, NOTCH2, NOTUM,
NOVA1, NOXO1, NPAT, NPB, NPC1, NPHP3-AS1, NPHP4, NPLOC4, NPM2, NPPC, NPRL3, NPY5R, NR0B2, NR2C1, NR2F6, NR6A1, NRAS, NRDC, NRF1, NRIP2, NRIP3, NRXN2, NSA2, NSDHL, NSMAF,
NSRP1, NSUN2, NSUN7, NT5C1A, NT5C3B, NT5DC1, NT5M, NTAQ1, NTF3, NTN3, NTN4, NTPCR, NTRK1, NUB1, NUCB1, NUDCD2, NUDT13, NUDT14, NUDT16L1, NUDT16L2P, NUDT21, NUDT6, NUDT7, NUDT9, NUFIP1,
NUP107, NUP133, NUP153, NUP160, NUP188, NUP205, NUP35, NUP42, NUP54, NUP58, NUP85, NUS1, NUSAP1, NVL, NXN, NXPE2, NYNRIN, OAS2, OAS3, OASL, OAZ3, OBI1, OCIAD1, OCIAD2, OCRL,
ODAD4, ODF2, ODF2L, ODR4, OFD1, OGDH, OGFOD1, OGFOD3, OIP5, OLA1, OLFML2B, OLMALINC, OPA3, OPHN1, OPRL1, OPTN, ORC1, ORC3, ORMDL1, OSBPL11, OSBPL3, OSBPL6, OSBPL8, OSGEPL1, OSTM1,
OTC, OTUD4, OTUD6B, OVCA2, OXCT1, OXGR1, OXNAD1, P2RX1, P3H1, P4HA1, P4HTM, PA2G4P4, PABIR1, PABPC1, PABPC1L, PABPC5, PACRGL, PACS1, PACSIN3, PAFAH2, PAICS, PAIP2B, PAK1IP1, PAK2, PAK4,
PAK6-AS1, PALB2, PALM, PALMD, PAM, PAMR1, PAN3-AS1, PAPLN, PAPSS2, PARD3, PARD3B, PARD6A, PARD6B, PARD6G, PARP16, PARP3, PARP8, PARP9, PARPBP, PASK, PATJ, PATL1, PBLD, PBX4, PC,
PCBD1, PCCA, PCCB, PCDH7, PCDH9, PCGF3, PCGF6, PCLAF, PCLO, PCMT1, PCMTD1, PCNA, PCNP, PCNX2, PCOTH, PDAP1, PDCD11, PDCD1LG2, PDCD2, PDCD2L, PDCD5, PDCD6, PDCD6IP, PDCL, PDCL3,
PDE4D, PDE7B, PDE9A, PDGFB, PDGFRL, PDHB, PDHX, PDLIM3, PDP1, PDP2, PDS5A, PDSS2, PDXDC2P-NPIPB14P, PDXK, PDZD11, PDZRN3, PEF1, PEG10, PELO, PEMT, PERP, PET100, PEX1, PEX11A, PEX11G,
PEX12, PEX3, PEX7, PFDN1, PFKFB2, PFKM, PFKP, PFN4, PGAM1, PGAM5, PGAP1, PGAP2, PGBD1, PGBD2, PGCKA1, PGGT1B, PGLS, PGM1, PGP, PHACTR4, PHAX, PHB1, PHC1, PHETA2, PHF1,
PHF14, PHF19, PHF20, PHF20L1, PHF5A, PHKA1, PHKA2, PHKG2, PHLDA1, PHOSPHO1, PHOSPHO2, PHOSPHO2-KLHL23, PHTF1, PIAS2, PIBF1, PIGA, PIGB, PIGC, PIGF, PIGG, PIGK, PIGM, PIGN, PIGP, PIGU,
PIGX, PIH1D2, PIK3R3, PIK3R6, PIKFYVE, PILRB, PIMREG, PIN4, PINK1, PIP4P2, PIR, PITHD1, PITPNB, PITPNC1, PITPNM1, PITX1, PJA1, PJA2, PKIA, PKIB, PKM, PKN2, PKNOX1, PKP2, PLA2G12A,
PLA2G4A, PLA2G4C, PLA2R1, PLAA, PLAAT5, PLAC9, PLAG1, PLAU, PLBD2, PLCB1, PLCB4, PLCE1, PLCL1, PLCXD1, PLEKHA1, PLEKHA3, PLEKHA5, PLEKHA7, PLEKHA8, PLEKHA8P1, PLEKHH1, PLEKHH2, PLEKHH3, PLEKHJ1, PLEKHM1P1,
PLEKHM3, PLEKHO2, PLGRKT, PLIN3, PLOD3, PLPBP, PLPP1, PLPP5, PLRG1, PLS1, PLXDC1, PLXNA3, PLXNA4, PMAIP1, PMF1, PMF1-BGLAP, PMM1, PMM2, PMS1, PMS2P1, PMS2P4, PMS2P5, PNISR, PNLIPRP1, PNO1,
PNPT1, PNRC1, POC5, PODXL2, POGLUT2, POGLUT3, POGZ, POLA2, POLD2, POLE4, POLG2, POLL, POLR1D, POLR1G, POLR2A, POLR2C, POLR2F, POLR2H, POLR2I, POLR2J3, POLR2J4, POLR3F, POLR3G, POLRMT, POM121C,
POMP, POMZP3, PON2, PON3, POP4, POP5, POP7, POPDC1, POR, PORCN, POT1, POU2F2, POU3F1, POU6F1, PPA1, PPARGC1B, PPFIA2, PPHLN1, PPIC, PPIE, PPIF, PPIH, PPIL2, PPIL3, PPL,
PPM1F, PPM1J, PPM1L, PPM1N, PPME1, PPP1CB, PPP1R13L, PPP1R1A, PPP1R3G, PPP1R7, PPP1R8, PPP2R3B, PPP2R5C, PPP2R5E, PPP3CA, PPP3CA-DT, PPP3CB, PPP4R2, PPP4R3B, PPTC7, PPWD1, PQBP1, PRC1, PRDM5, PRDX4,
PRDX6, PRECSIT, PRELID3A, PRELID3B, PREPL, PRKAA1, PRKAB2, PRKACB, PRKAG1, PRKAG2, PRKAR1B, PRKAR2B, PRKCD, PRKCI, PRKCQ, PRKD1, PRKD2, PRKDC, PRKG1, PRKRIP1, PRMT2, PRMT9, PRNP, PROSER1, PRPF18,
PRPF3, PRPF31, PRPF38A, PRPF39, PRPF4, PRPF40A, PRPF40B, PRPH, PRPS1, PRPS2, PRR11, PRR12, PRR19, PRR5-ARHGAP8, PRRG1, PRRG4, PRRT1, PRRT3, PRSS27, PRSS36, PRTFDC1, PRTG, PRUNE2, PRXL2B, PSD3,
PSEN2, PSIP1, PSMA3-AS1, PSMA4, PSMA5, PSMB1, PSMB2, PSMB7, PSMC1, PSMD11, PSMD14, PSMD6, PSMD7, PSMD8, PSMD9, PSME4, PSMG3, PSPH, PTCD2, PTCH2, PTDSS1, PTEN, PTER, PTGDR, PTGER1,
PTGR1, PTGR2, PTGS2, PTPDC1, PTPN11, PTPN13, PTPN3, PTPRM, PTRH1, PTTG1IP, PURG, PUS3, PUS7L, PWP1, PWWP2A, PXMP2, PXMP4, PXT1, PYCR2, PYGL, QARS, QDPR, QNG1, QPCT, QPRT,
QRSL1, QSER1, QTRT2, R3HDM1, R3HDM4, RAB10, RAB11FIP2, RAB19, RAB1A, RAB1B, RAB27B, RAB28, RAB30, RAB38, RAB3A, RAB3GAP1, RAB3IP, RAB4B, RAB4B-EGLN2, RAB6A, RAB6B, RAB8A, RAB9A, RAB9B, RABEP2,
RABEPK, RABIF, RABL2A, RABL6, RACGAP1, RAD1, RAD17, RAD50, RAD51AP1, RAD51AP2, RAD51C, RAD51D, RAD54B, RAET1G, RAET1K, RAI14, RALB, RALBP1, RALGAPB, RALGPS2, RAMAC, RAN, RANBP2, RANGAP1, RAP2A,
RAP2B, RAP2C, RAPGEF6, RARB, RARS1, RARS2, RASA1, RASD1, RASD2, RASGRF2, RASL11B, RASSF3, RASSF6, RASSF8, RAVER1, RB1, RB1CC1, RBAK, RBAK-RBAKDN, RBBP4, RBBP5, RBBP6, RBBP7, RBBP8, RBFA,
RBKS, RBM10, RBM15, RBM18, RBM19, RBM22, RBM25, RBM27, RBM28, RBM33, RBM39, RBM41, RBM43, RBM45, RBM48, RBM5, RBM7, RBMS2, RBMXL1, RBPMS2, RBSN, RBX1, RCBTB1, RCE1, RCHY1,
RCN1, RCN2, RCOR1, RCOR3, RCSD1, RDH11, RDH13, RDX, RECK, RECQL5, REEP3, REEP6, RELB, REM1, RENBP, RERG, REST, RETREG3, REV1, REV3L, RFC1, RFC3, RFC4, RFC5, RFK,
RFWD3, RFXANK, RFXAP, RGPD5, RGPD8, RGS14, RGS17, RGS19, RGS9, RHBDD3, RHBDF1, RHBDL2, RHBDL3, RHBG, RHEBL1, RHOBTB3, RHOD, RHOJ, RHOQ, RHPN1, RHPN1-AS1, RIBC2, RIC8B, RIMKLA, RIMOC1,
RIMS3, RIN1, RINL, RIOK1, RIOK3, RIOX2, RIPOR2, RITA1, RMC1, RMND5A, RMP64, RNASE1, RNASE6, RNASEH1, RNASEL, RNF111, RNF114, RNF121, RNF130, RNF135, RNF139, RNF141, RNF144B, RNF149, RNF150,
RNF152, RNF157, RNF170, RNF20, RNF215, RNF216P1, RNF217-AS1, RNF25, RNF32, RNF32-DT, RNF34, RNF6, RNFT1, RNFT2, RNGTT, RNLS, RNPC3, RNU11, RNU4ATAC, ROCK2, ROMO1, RORC, RP9, RPA1, RPA2,
RPAP1, RPAP2, RPE, RPF1, RPGR, RPH3AL, RPIA, RPL15, RPL22, RPL23AP7, RPL26, RPL30, RPL36A, RPL36A-HNRNPH2, RPL36AL, RPL39, RPL39L, RPL7, RPN1, RPN2, RPP30, RPP38, RPP38-DT, RPP40, RPRD1A,
RPRD1B, RPRD2, RPS12, RPS20, RPS23, RPS27A, RPS6KA3, RPS6KA5, RPS6KA6, RPS6KB1, RPS6KC1, RPUSD1, RRAD, RRAGA, RRAGD, RRAS, RRM1, RRM2, RRP1, RRP12, RRP15, RRP7A, RRP7BP, RSF1, RSL1D1,
RSL24D1, RSPH3, RSPH4A, RSRC1, RSU1, RTCA, RTCB, RTF1, RTF2, RTKN2, RTL6, RTL8A, RTL8C, RTN4IP1, RTN4R, RTRAF, RTTN, RUBCNL, RUFY2, RUFY3, RUFY4, RUNDC3B, RUSC2, RWDD2A, RWDD2B,
RXYLT1, S100A11, S100A16, S100A4, S100PBP, S1PR4, SACK1B, SAFB, SAFB2, SAMD1, SAMD12, SAMD15, SAMD4A, SAMD8, SAMD9, SAMHD1, SAMM50, SAMTOR, SANBR, SAP130, SAP30, SAP30BP, SARS2, SASH1, SAV1,
SAYSD1, SBDS, SBDSP1, SBF2, SC5D, SCAF11, SCAF8, SCAMP1, SCAP, SCARA3, SCARNA16, SCCPDH, SCFD1, SCFD2, SCMH1, SCML2, SCN4B, SCN9A, SCP2, SCPEP1, SCRN3, SCUBE2, SCUBE3, SCYL2, SDC3,
SDCCAG8, SDE2, SDF2L1, SDHAF2, SDHAF3, SDHAF4, SDHAP1, SDHAP2, SDHAP3, SDHD, SDK2, SDR16C5, SDR42E1, SEC14L1, SEC22C, SEC23B, SEC24A, SEC24C, SEC31A, SEC61A2, SEC61G, SEC63, SECTM1, SEL1L, SELENOF,
SELENOK, SELENOT, SEMA3G, SEMA4A, SEMA4F, SEMA5A, SEMA5B, SENP1, SENP5, SENP6, SENP7, SEPHS1, SEPSECS, SEPT5-GP1BB, SEPTIN10, SEPTIN7P2, SEPTIN7P9, SERBP1, SERF2, SERHL, SERHL2, SERINC1, SERPINB8, SERPING1, SERTAD4-AS1,
SESN3, SESTD1, SETBP1, SETD7, SETDB1, SETDB2, SETX, SEZ6L2, SF3A1, SF3B3, SF3B5, SF3B6, SFR1, SFSWAP, SFT2D2, SFXN2, SFXN4, SFXN5, SGCE, SGIP1, SGK2, SGMS1, SGO1, SGPL1, SGSM1,
SGSM3, SGTA, SGTB, SH2D4B, SH3BGRL2, SH3GLB1, SH3RF3, SH3TC2, SHC2, SHC3, SHC4, SHCBP1, SHFL, SHISA5, SHISAL2A, SHKBP1, SHLD1, SHMT1, SHMT2, SHPK, SHPRH, SHQ1, SHROOM2, SHROOM4, SHTN1,
SIAH2, SIK2, SIKE1, SIL1, SIRPB2, SIRT1, SIRT2, SIRT3, SIRT4, SIRT5, SIX2, SKA1, SKA2, SKA3, SKAP1, SKAP2, SKIC3, SKP2, SLAMF8, SLC10A7, SLC12A2, SLC12A8, SLC12A9, SLC15A3, SLC16A2,
SLC16A6, SLC16A9, SLC17A5, SLC17A9, SLC18B1, SLC1A1, SLC22A17, SLC22A3, SLC22A4, SLC24A3, SLC25A12, SLC25A14, SLC25A15, SLC25A17, SLC25A24, SLC25A27, SLC25A28, SLC25A29, SLC25A3, SLC25A32, SLC25A34, SLC25A35, SLC25A39, SLC25A40, SLC25A42,
SLC25A48, SLC25A5, SLC25A51, SLC25A53, SLC25A6, SLC27A1, SLC27A2, SLC27A4, SLC29A2, SLC2A12, SLC2A4, SLC2A8, SLC30A1, SLC30A4, SLC30A5, SLC30A6, SLC30A7, SLC30A9, SLC35A1, SLC35A3, SLC35A5, SLC35B1, SLC35B4, SLC35D4, SLC35E1,
SLC35E2B, SLC35E4, SLC35F5, SLC35G2, SLC36A4, SLC37A2, SLC38A10, SLC38A6, SLC39A1, SLC39A14, SLC39A8, SLC41A1, SLC43A2, SLC44A1, SLC44A2, SLC44A3, SLC4A11, SLC4A1AP, SLC4A2, SLC4A4, SLC60A2, SLC66A1, SLC66A3, SLC67A2, SLC6A4,
SLC6A6, SLC71A2, SLC71A3P, SLC7A11, SLC9A2, SLC9A3-OT1, SLC9A6, SLC9B1, SLCO5A1, SLFN12, SLFN12L, SLFN13, SLFN5, SLIRP, SLIRP-OT1, SLIT2, SLMAP, SLMO2-ATP5E, SLPI, SLU7, SLX4, SMAD9, SMAP1, SMARCA1, SMARCAL1,
SMARCC1, SMARCD1, SMARCE1, SMC1B, SMC3, SMC6, SMCO4, SMG1, SMG5, SMG6, SMG8, SMIM11, SMIM13, SMIM14, SMIM15, SMIM19, SMIM26, SMIM8, SMNDC1, SMO, SMPD4, SMTNL2, SMU1, SMURF2, SMYD3,
SMYD4, SNAI2, SNAPC1, SNAPC3, SNAPC4, SNCAIP, SNF8, SNHG15, SNHG20, SNHG28, SNHG29, SNHG32, SNHG4, SNHG8, SNORA10, SNORA13, SNORA14B, SNORA17A, SNORA21, SNORA31, SNORA44, SNORA50C, SNORA57, SNORA6, SNORA61,
SNORA64, SNORA68, SNORA71D, SNORA81, SNORD104, SNORD12C, SNORD1C, SNORD26, SNORD27, SNORD38A, SNORD46, SNORD50B, SNORD54, SNORD58B, SNORD75, SNORD76, SNORD77, SNORD83B, SNPH, SNRNP200, SNRPB, SNRPB2, SNRPD1, SNRPE, SNUPN,
SNX14, SNX16, SNX19, SNX20, SNX24, SNX3, SNX32, SNX4, SNX6, SNX7, SNX8, SOCS1, SOCS4, SOCS5, SOCS7, SON, SORL1, SOWAHB, SOWAHC, SOWAHD, SOX30, SOX4, SOX5, SP140, SP140L,
SP4, SPACA5, SPACA9, SPAG16, SPAG5, SPAG5-AS1, SPAG9, SPART-AS1, SPAST, SPATA33, SPATA4, SPATC1L, SPC24, SPCS1, SPDYA, SPECC1, SPECC1L, SPEF2, SPEN-AS1, SPG11, SPG21, SPICE1, SPIDR, SPIN2B, SPIN3,
SPIRE1, SPNS2, SPRING1, SPRYD4, SPRYD7, SPTLC2, SPTSSA, SPTSSB, SPTY2D1, SQLE, SRBD1, SRCAP, SRD5A1, SREBF1, SRFBP1, SRP19, SRP72, SRP9, SRPK2, SRR, SRRM1, SRSF1, SRSF12, SRSF6, SS18,
SSB, SSBP1, SSBP2, SSBP3, SSH2, SSR2, SSR4, ST20, ST20-MTHFS, ST3GAL3, ST3GAL5, ST6GALNAC1, ST6GALNAC2, ST6GALNAC3, ST7-AS1, ST8SIA6, STAB1, STAG3L2, STAG3L4, STAM, STARD13, STARD3NL, STARD9, STAT3, STAT4,
STAT5A, STAU2, STEAP2, STEAP3, STK11IP, STK26, STK32B, STK32C, STK33, STK36, STK40, STMN1, STMP1, STN1, STON1, STPG2, STRADA, STRAP, STRIP1, STRIP2, STT3A, STX17, STX18, STX4, STX6,
STX8, STXBP2, STXBP3, STXBP4, STXBP5, STYX, STYXL1, SUB1, SUCLA2, SUCLG1, SUCLG2, SUFU, SUGCT, SUGP1, SULT1A2, SUMF1, SUMF2, SUOX, SUPT16H, SUPT20H, SUPT3H, SUPT7L, SUZ12, SVEP1, SVIL,
SVIP, SWAP70, SWI5, SWT1, SYCE2, SYDE1, SYNGR4, SYNJ2BP, SYNJ2BP-COX16, SYT11, SYT17, SYT7, SYTL2, SYTL3, TAB3, TACO1, TADA2A, TAF1, TAF13, TAF1B, TAF3, TAF5L, TAF7, TAF9B, TAFAZZIN,
TAL1, TAMM41, TANGO6, TANK, TAOK1, TAPT1, TARBP1, TARS1, TARS2, TASOR, TASOR2, TASP1, TBC1D10C, TBC1D13, TBC1D15, TBC1D19, TBC1D2, TBC1D25, TBC1D31, TBC1D32, TBC1D7, TBC1D8B, TBC1D9B, TBCB, TBCD,
TBCE, TBCEL, TBCK, TBL1XR1, TBXA2R, TCAIM, TCEAL3, TCEAL9, TCF12, TCF7, TCFL5, TCHP, TCOF1, TCP11L1, TCP11L2, TCTN2, TDRD7, TDRKH, TEAD2, TEC, TECPR1, TECPR2, TEF, TELO2, TEN1,
TEN1-CDK3, TENT2, TENT5A, TEPSIN, TERF1, TERF2IP, TESK1, TET2, TEX10, TEX22, TEX264, TEX9, TFAP2C, TFAP4, TFB1M, TFCP2, TFG, TFIP11, TFPI, TFPT, TFRC, TGFB3, TGFBR1, TGFBRAP1, TGIF1,
TGIF2-RAB5IF, TGM2, THADA, THAP1, THAP10, THAP4, THAP5, THAP6, THAP7-AS1, THAP8, THAP9, THBD, THEM4, THG1L, THNSL1, THNSL2, THOC1, THOC3, THOC5, THRAP3, THRB, THSD1P1, THUMPD2, TICRR, TIGD5,
TIGD6, TIGD7, TIMCC, TIMELESS, TIMM13, TIMM17A, TIMM22, TIMM29, TIMM8B, TIMP4, TIPARP, TIPRL, TIRAP, TJAP1, TK1, TLCD4-RWDD3, TLE4, TLE6, TLK2, TLR1, TLR2, TLR3, TM2D1, TM6SF1, TMA16,
TMBIM4, TMC4, TMC7, TMCC3, TMCO1, TMED2, TMED4, TMED8, TMEM101, TMEM106A, TMEM106B, TMEM119, TMEM120B, TMEM123, TMEM126B, TMEM127, TMEM128, TMEM135, TMEM138, TMEM140, TMEM144, TMEM14A, TMEM14B, TMEM167A, TMEM17,
TMEM170B, TMEM171, TMEM179B, TMEM183A, TMEM183BP, TMEM186, TMEM192, TMEM198, TMEM216, TMEM217, TMEM220, TMEM229B, TMEM231, TMEM234, TMEM240, TMEM242, TMEM248, TMEM25, TMEM255B, TMEM256, TMEM256-PLSCR3, TMEM258, TMEM26, TMEM260, TMEM263,
TMEM33, TMEM39B, TMEM41A, TMEM42, TMEM50A, TMEM52, TMEM53, TMEM59L, TMEM65, TMEM67, TMEM68, TMEM72, TMEM79, TMEM94, TMEM98, TMLHE, TMOD2, TMPPE, TMSB15B, TMT1B, TMX1, TMX2, TMX2-CTNND1, TNFRSF10A, TNFRSF10D,
TNFRSF11B, TNFSF14, TNFSF8, TNFSF9, TNIK, TNK2, TNKS2, TNNC1, TNPO3, TOB1, TOGARAM1, TOM1L1, TOMM40, TOMM5, TOMM7, TOP2B, TOP3B, TOPBP1, TOPORS, TOR1AIP1, TOR3A, TOX, TP53, TP53I3, TP53RK,
TPD52L2, TPGS2, TPI1P2, TPMT, TPPP, TPR, TPRG1L, TPRKB, TRAF3IP2-AS1, TRAF6, TRAF7, TRAIP, TRAM1L1, TRAP1, TRAPPC1, TRAPPC13, TRAPPC2, TRAPPC8, TRERF1, TRIAP1, TRIM16, TRIM2, TRIM21, TRIM23, TRIM3,
TRIM36, TRIM37, TRIM4, TRIM44, TRIM45, TRIM46, TRIM5, TRIM59, TRIM6, TRIM62, TRIM68, TRIM69, TRIP13, TRIQK, TRIT1, TRMO, TRMT10A, TRMT10B, TRMT13, TRMT1L, TRMT5, TRMT6, TRMT61B, TRNAU1AP, TRNT1,
TROAP, TRPC1, TRPM2, TRPM6, TRPM7, TRPV3, TRRAP, TSACC, TSC1, TSC22D3, TSG101, TSGA10, TSLIG3C, TSN, TSPAN12, TSPAN13, TSPAN16, TSPAN31, TSPAN32, TSPAN9, TTBK2, TTC1, TTC14, TTC17, TTC21B,
TTC23L, TTC27, TTC28-AS1, TTC3, TTC38, TTC39A, TTC39B, TTC4, TTC8, TTF1, TTI1, TTI2, TTK, TTLL11, TTLL3, TTLL4, TTLL9, TTPA, TTPAL, TUBA1A, TUBA1B, TUBA1C, TUBA8, TUBB6, TUBD1,
TUBG1, TUBGCP3, TUBGCP4, TUBGCP5, TUG1, TULP3, TUT1, TUT4, TUT7, TVP23B, TVP23C, TVP23C-CDRT4, TWF1, TWSG1, TXLNA, TXLNG, TXNDC16, TXNL1, TXNRD1, TXNRD2, TYK2, TYRO3, TYSND1, TYW3, U2AF1,
U2SURP, UBA3, UBA6, UBAC2-AS1, UBAP1, UBE2A, UBE2B, UBE2C, UBE2D3, UBE2D4, UBE2E2, UBE2G1, UBE2J2, UBE2L6, UBE2Q2P1, UBE2QL1, UBE2R2, UBE2T, UBE2W, UBE3C, UBE4B, UBFD1, UBN1, UBQLN1, UBQLN4,
UBR2, UBR7, UBTD2, UBXN2A, UBXN7, UBXN8, UCHL5, UCKL1-AS1, UEVLD, UFL1, UFM1, UFSP2, UGGT1, UGGT2, UGT8, UHRF1, UIMC1, ULBP1, ULBP3, ULK2, ULK4, UMODL1-AS1, UMPS, UNC50, UNC5CL,
UNC79, UPF2, UQCC1, UQCC3, UQCRC1, UQCRC2, UQCRQ, URB1, URB1-DT, URGCP, UROS, USB1, USF2, USF3, USO1, USP10, USP11, USP12, USP18, USP19, USP2, USP27X, USP28, USP33, USP34,
USP38, USP4, USP40, USP42, USP43, USP48, USP49, USP5, USP51, USP8, USPL1, UST, UTP14A, UTP15, UTP18, UTP20, UTP3, UTP6, UTS2B, UXS1, UXT, VAC14, VAMP4, VANGL2, VASH1,
VAT1L, VAV2, VAV3, VBP1, VCF1, VCL, VCP, VCPKMT, VDAC3, VGLL3, VIPAS39, VKORC1L1, VPS11, VPS13B, VPS13C, VPS13D, VPS25, VPS26A, VPS26B, VPS33A, VPS33B, VPS35L, VPS37A, VPS41, VPS45,
VPS4A, VPS50, VPS9D1, VRK1, VRK2, VRK3, VTA1, VTI1A, VTN, VWA3B, VWA8, WAPL, WARS2, WASF2, WASF3, WASHC2A, WASHC2C, WASHC3, WBP11, WBP2NL, WDFY3, WDFY4, WDHD1, WDPCP, WDR12,
WDR13, WDR18, WDR19, WDR20, WDR26, WDR27, WDR35, WDR4, WDR48, WDR53, WDR54, WDR55, WDR59, WDR5B, WDR62, WDR7, WDR83OS, WDR93, WDSUB1, WFDC3, WFIKKN2, WHAMMP3, WIPF2, WIPI2, WNK1,
WNT4, WNT7B, WRN, WRNIP1, WSCD1, WWC1, WWC2-AS2, WWC3, WWOX, XAB2, XAF1, XDH, XIAP, XKR8, XKRX, XPA, XPNPEP1, XPO1, XPO4, XRCC2, XRCC4, XRCC6, XRN1, XRN2, YAE1,
YAF2, YARS1, YIF1A, YIPF2, YIPF3, YIPF4, YIPF5, YIPF6, YJU2, YJU2B, YPEL2, YTHDC2, YTHDF2, YTHDF3, YWHAB, ZBED11, ZBED3, ZBED4, ZBED6, ZBTB20, ZBTB24, ZBTB26, ZBTB34, ZBTB4, ZBTB40,
ZBTB41, ZBTB43, ZBTB47, ZBTB5, ZBTB6, ZBTB8A, ZC2HC1A, ZC3H11A, ZC3H15, ZC3H6, ZC3H8, ZC3HAV1L, ZC3HC1, ZCCHC10, ZCCHC18, ZCCHC4, ZCCHC7, ZCRB1, ZDHHC12, ZDHHC17, ZDHHC23, ZDHHC24, ZDHHC4, ZDHHC6, ZDHHC7,
ZFAND4, ZFAND5, ZFAT, ZFP1, ZFP2, ZFP3, ZFP30, ZFP36, ZFP64, ZFP69, ZFP69B, ZFP82, ZFR, ZFYVE1, ZG16B, ZHX1-C8orf76, ZIK1, ZKSCAN2, ZMPSTE24, ZMYM1, ZMYM5, ZMYND15, ZNF10, ZNF100, ZNF101,
ZNF107, ZNF112, ZNF12, ZNF121, ZNF132, ZNF133, ZNF134, ZNF138, ZNF14, ZNF141, ZNF142, ZNF143, ZNF146, ZNF148, ZNF154, ZNF155, ZNF160, ZNF165, ZNF169, ZNF17, ZNF175, ZNF18, ZNF180, ZNF182, ZNF189,
ZNF195, ZNF197, ZNF221, ZNF222, ZNF223, ZNF224, ZNF225, ZNF226, ZNF23, ZNF230, ZNF233, ZNF234, ZNF239, ZNF24, ZNF248, ZNF251, ZNF26, ZNF260, ZNF263, ZNF266, ZNF268, ZNF271P, ZNF273, ZNF274, ZNF28,
ZNF280B, ZNF281, ZNF283, ZNF284, ZNF286A, ZNF296, ZNF30, ZNF300, ZNF317, ZNF32, ZNF321P, ZNF322, ZNF334, ZNF33A, ZNF343, ZNF345, ZNF35, ZNF350, ZNF354A, ZNF354B, ZNF354C, ZNF358, ZNF362, ZNF37A, ZNF37BP,
ZNF382, ZNF391, ZNF395, ZNF396, ZNF398, ZNF414, ZNF415, ZNF416, ZNF417, ZNF418, ZNF420, ZNF425, ZNF426, ZNF428, ZNF429, ZNF43, ZNF430, ZNF432, ZNF433, ZNF436-AS1, ZNF44, ZNF440, ZNF441, ZNF442, ZNF443,
ZNF444, ZNF45, ZNF451, ZNF454, ZNF461, ZNF462, ZNF470, ZNF471, ZNF480, ZNF484, ZNF486, ZNF487, ZNF488, ZNF491, ZNF492, ZNF497, ZNF500, ZNF501, ZNF502, ZNF506, ZNF510, ZNF517, ZNF525, ZNF527, ZNF528,
ZNF529, ZNF543, ZNF544, ZNF546, ZNF548, ZNF549, ZNF551, ZNF555, ZNF557, ZNF559, ZNF559-ZNF177, ZNF561, ZNF562, ZNF564, ZNF565, ZNF566, ZNF568, ZNF569, ZNF570, ZNF571, ZNF572, ZNF573, ZNF576, ZNF577, ZNF579,
ZNF583, ZNF584, ZNF585A, ZNF585B, ZNF599, ZNF600, ZNF607, ZNF608, ZNF611, ZNF613, ZNF614, ZNF615, ZNF616, ZNF618, ZNF620, ZNF621, ZNF623, ZNF624, ZNF626, ZNF629, ZNF655, ZNF660, ZNF667, ZNF668, ZNF670,
ZNF670-ZNF695, ZNF671, ZNF672, ZNF674, ZNF677, ZNF678, ZNF680, ZNF682, ZNF689, ZNF696, ZNF697, ZNF700, ZNF701, ZNF702P, ZNF706, ZNF709, ZNF71, ZNF717, ZNF724, ZNF726, ZNF737, ZNF738, ZNF749, ZNF75A, ZNF763,
ZNF765, ZNF766, ZNF767P, ZNF774, ZNF778, ZNF780B, ZNF781, ZNF783, ZNF786, ZNF788P, ZNF79, ZNF790, ZNF793, ZNF799, ZNF8, ZNF804A, ZNF808, ZNF81, ZNF813, ZNF815P, ZNF816, ZNF816-ZNF321P, ZNF823, ZNF829, ZNF83,
ZNF830, ZNF835, ZNF836, ZNF84, ZNF844, ZNF845, ZNF846, ZNF850, ZNF853, ZNF862, ZNF879, ZNF880, ZNF93, ZNHIT1, ZNHIT6, ZNRF2, ZNRF3, ZPR1, ZRANB2, ZRANB3, ZRSR2, ZSCAN16, ZSCAN22, ZSCAN23, ZSCAN25,
ZSCAN30, ZSCAN31, ZWINT
